Organism: Homo sapiens
Source: miEAA, miRWalk GO mature

microRNAs (102):
hsa-let-7a-5p hsa-let-7b-5p hsa-let-7c-5p hsa-let-7d hsa-let-7e-5p hsa-let-7f-5p hsa-miR-1-3p hsa-miR-100-5p hsa-miR-101-3p hsa-miR-103a-3p hsa-miR-106a-5p hsa-miR-106b-5p hsa-miR-107 hsa-miR-10a-5p hsa-miR-122-5p hsa-miR-124-3p hsa-miR-125a-5p hsa-miR-125b-5p hsa-miR-128-3p hsa-miR-1301-3p hsa-miR-130b-3p hsa-miR-132-3p hsa-miR-133a-3p hsa-miR-137-3p hsa-miR-143-3p
hsa-miR-146b-5p hsa-miR-148a-3p hsa-miR-149-5p hsa-miR-155-5p hsa-miR-15a-5p hsa-miR-15b-5p hsa-miR-16-5p hsa-miR-17-5p hsa-miR-181a-5p hsa-miR-185-5p hsa-miR-186-5p hsa-miR-18a-3p hsa-miR-18a-5p hsa-miR-1908-5p hsa-miR-191-5p hsa-miR-192-5p hsa-miR-193b-3p hsa-miR-196a-5p hsa-miR-196b-5p hsa-miR-197-3p hsa-miR-199a-5p hsa-miR-19b-3p hsa-miR-215-5p hsa-miR-22-3p hsa-miR-221-3p
hsa-miR-23b-3p hsa-miR-24-3p hsa-miR-25-3p hsa-miR-26a-5p hsa-miR-26b-5p hsa-miR-27b-3p hsa-miR-28-3p hsa-miR-296-3p hsa-miR-30a-5p hsa-miR-31-5p hsa-miR-32-5p hsa-miR-320a-3p hsa-miR-320c hsa-miR-324-3p hsa-miR-326 hsa-miR-331-3p hsa-miR-335-5p hsa-miR-340-3p hsa-miR-340-5p hsa-miR-34a-5p hsa-miR-34b-5p hsa-miR-34c-5p hsa-miR-361-5p hsa-miR-375-3p hsa-miR-378a-5p
hsa-miR-3934-5p hsa-miR-422a hsa-miR-423-5p hsa-miR-449a hsa-miR-484 hsa-miR-488-3p hsa-miR-488-5p hsa-miR-513a-3p hsa-miR-550a-5p hsa-miR-615-3p hsa-miR-625-5p hsa-miR-629-5p hsa-miR-631 hsa-miR-652-3p hsa-miR-7-5p hsa-miR-708-5p hsa-miR-744-5p hsa-miR-760 hsa-miR-765 hsa-miR-766-3p hsa-miR-9-5p hsa-miR-92a-3p hsa-miR-92b-3p hsa-miR-96-5p hsa-miR-98-5p
hsa-miR-99a-5p hsa-miR-99b-3p

microRNA set: GO0006805 xenobiotic metabolic process
